Organism: Homo sapiens
Source: MSigDB 2026.2.Hs, GO biological process

Members (91):
- BIRC3 (baculoviral IAP repeat containing 3)
- EPHA2 (EPH receptor A2)
- RIPK1 (receptor interacting serine/threonine kinase 1)
- CIDEB (cell death inducing DFFA like effector b)
- ABL1 (ABL proto-oncogene 1, non-receptor tyrosine kinase)
- USP28 (ubiquitin specific peptidase 28)
- BCL2L1 (BCL2 like 1)
- SFN (stratifin)
- RPL26 (ribosomal protein L26)
- BCL2L2 (BCL2 like 2)
- RPS3 (ribosomal protein S3)
- FBH1 (F-box DNA helicase 1)
- BAX (BCL2 associated X, apoptosis regulator)
- IKBKE (inhibitor of nuclear factor kappa B kinase subunit epsilon)
- MCL1 (MCL1 apoptosis regulator, BCL2 family member)
- CCAR2 (cell cycle and apoptosis regulator 2)
- TMEM161A (transmembrane protein 161A)
- TAF9 (TATA-box binding protein associated factor 9)
- TRIM32 (tripartite motif containing 32)
- CLU (clusterin)
- TNFRSF1B (TNF receptor superfamily member 1B)
- CRIP1 (cysteine rich protein 1)
- PRKDC (protein kinase, DNA-activated, catalytic subunit)
- TP73 (tumor protein p73)
- SIRT1 (sirtuin 1)
- AEN (apoptosis enhancing nuclease)
- MOAP1 (modulator of apoptosis 1)
- SFRP2 (secreted frizzled related protein 2)
- RPS27L (ribosomal protein S27 like)
- BCL3 (BCL3 transcription coactivator)
- UACA (uveal autoantigen with coiled-coil domains and ankyrin repeats)
- MSH6 (mutS homolog 6)
- KDM1A (lysine demethylase 1A)
- BCL2A1 (BCL2 related protein A1)
- SNAI1 (snail family transcriptional repressor 1)
- HIC1 (HIC ZBTB transcriptional repressor 1)
- CDKN2D (cyclin dependent kinase inhibitor 2D)
- E2F1 (E2F transcription factor 1)
- PYCARD (PYD and CARD domain containing)
- FNIP2 (folliculin interacting protein 2)
- BCL2L12 (BCL2 like 12)
- TMEM109 (transmembrane protein 109)
- TNFRSF1A (TNF receptor superfamily member 1A)
- DDIAS (DNA damage induced apoptosis suppressor)
- ATM (ATM serine/threonine kinase)
- TNF (tumor necrosis factor)
- NACC2 (NACC family member 2)
- MARCHF7 (membrane associated ring-CH-type finger 7)
- CD74 (CD74 molecule)
- BAG6 (BAG cochaperone 6)
- BAK1 (BCL2 antagonist/killer 1)
- CDIP1 (cell death inducing p53 target 1)
- BIRC2 (baculoviral IAP repeat containing 2)
- BOK (BCL2 family apoptosis regulator BOK)
- CHEK2 (checkpoint kinase 2)
- SNAI2 (snail family transcriptional repressor 2)
- BCL2L10 (BCL2 like 10)
- ING2 (inhibitor of growth family member 2)
- TRADD (TNFRSF1A associated via death domain)
- BCL2 (BCL2 apoptosis regulator)
- IFI16 (interferon gamma inducible protein 16)
- MIF (macrophage migration inhibitory factor)
- MUC1 (mucin 1, cell surface associated)
- IER3 (immediate early response 3)
- CASP2 (caspase 2)
- CASP9 (caspase 9)
- PML (PML nuclear body scaffold)
- TAF9B (TATA-box binding protein associated factor 9b)
- TP63 (tumor protein p63)
- TOPORS (TOP1 binding arginine/serine rich protein, E3 ubiquitin ligase)
- TPT1 (tumor protein, translationally-controlled 1)
- PHLDA3 (pleckstrin homology like domain family A member 3)
- TRAF5 (TNF receptor associated factor 5)
- ZNF385A (zinc finger protein 385A)
- DDIT4 (DNA damage inducible transcript 4)
- DYRK2 (dual specificity tyrosine phosphorylation regulated kinase 2)
- ATAD5 (ATPase family AAA domain containing 5)
- HTRA2 (HtrA serine peptidase 2)
- TRAF2 (TNF receptor associated factor 2)
- SNW1 (SNW domain containing 1)
- HIPK2 (homeodomain interacting protein kinase 2)
- CXCL12 (C-X-C motif chemokine ligand 12)
- BRCA1 (BRCA1 DNA repair associated)
- CD44 (CD44 molecule (IN blood group))
- HIPK1 (homeodomain interacting protein kinase 1)
- BCL2L11 (BCL2 like 11)
- TP53 (tumor protein p53)
- TRIAP1 (TP53 regulated inhibitor of apoptosis 1)
- EP300 (EP300 lysine acetyltransferase)
- ACKR3 (atypical chemokine receptor 3)
- PPP2R5C (protein phosphatase 2 regulatory subunit B'gamma)

Gene list: GOBP_INTRINSIC_APOPTOTIC_SIGNALING_PATHWAY_IN_RESPONSE_TO_DNA_DAMAGE
intrinsic apoptotic signaling pathway in response to DNA damage
Exact source: GO:0008630
